Organism: Homo sapiens
Source: Enrichr library GeneSigDB
Set type: gene signatures transcribed from tables of published papers
Resource: https://pubmed.ncbi.nlm.nih.gov/22110038/

Genes (56):
- CLDN3 (claudin 3)
- S100A2 (S100 calcium binding protein A2)
- SLC6A8 (solute carrier family 6 member 8)
- ABCC5 (ATP binding cassette subfamily C member 5)
- KRT6A (keratin 6A)
- KRT13 (keratin 13)
- SPRR2A (small proline rich protein 2A)
- KRT6B (keratin 6B)
- MIR205 (microRNA 205)
- BICD2 (BICD cargo adaptor 2)
- DSC3 (desmocollin 3)
- GJB6 (gap junction protein beta 6)
- FOXE1 (forkhead box E1)
- CGN (cingulin)
- MAST4 (microtubule associated serine/threonine kinase family member 4)
- PKP1 (plakophilin 1)
- CLCA2 (chloride channel accessory 2)
- FRMD6 (FERM domain containing 6)
- GBP6 (guanylate binding protein family member 6)
- SERPINB13 (serpin family B member 13)
- GRHL3 (grainyhead like transcription factor 3)
- SLC26A9 (solute carrier family 26 member 9)
- SACK1C (scaffolding CK1 anchoring protein C)
- S100A16 (S100 calcium binding protein A16)
- NTRK2 (neurotrophic receptor tyrosine kinase 2)
- ALDH3A1 (aldehyde dehydrogenase 3 family member A1)
- DAPL1 (death associated protein like 1)
- TACSTD2 (tumor associated calcium signal transducer 2)
- PTPRZ1 (protein tyrosine phosphatase receptor type Z1)
- SPRR3 (small proline rich protein 3)
- TRIM29 (tripartite motif containing 29)
- TMPRSS11D (transmembrane serine protease 11D)
- S1PR5 (sphingosine-1-phosphate receptor 5)
- CALML3 (calmodulin like 3)
- AC108671.1
- ULBP2 (UL16 binding protein 2)
- DENND2C (DENN domain containing 2C)
- VSNL1 (visinin like 1)
- KRT16 (keratin 16)
- ADH7 (alcohol dehydrogenase 7 (class IV), mu or sigma polypeptide)
- SLC2A1 (solute carrier family 2 member 1)
- SPRR1B (small proline rich protein 1B)
- KRT15 (keratin 15)
- ALDH3B1 (aldehyde dehydrogenase 3 family member B1)
- HPN (hepsin)
- SPRR1A (small proline rich protein 1A)
- S100A11 (S100 calcium binding protein A11)
- KRT17 (keratin 17)
- ATP1B3P1 (ATPase Na+/K+ transporting subunit beta 3 pseudogene 1)
- CBFA2T2 (CBFA2/RUNX1 partner transcriptional co-repressor 2)
- DST (dystonin)
- KRT14 (keratin 14)
- FGFBP1 (fibroblast growth factor binding protein 1)
- GJB5 (gap junction protein beta 5)
- KIF1A (kinesin family member 1A)
- TP63 (tumor protein p63)

Set: 20421987-TableS5
Study: PMID:20421987
